Set: chemical synaptic transmission (GO:0007268)
Species: Caenorhabditis elegans
Database: WormEnrichr library GO Biological Process AutoRIF Predicted zscore
Set type: genes predicted for the term from their co-expression with genes already linked to it

Genes (200):
twk-17, cpna-5, marc-5, lge-1, prhg-1, unc-104, unc-25, dmsr-8, cal-4, unc-7, gbb-1, npr-27, unc-9, arrd-6, shk-1, gpa-7, cest-19, nrx-1, tbc-8, lim-9, rpy-1, sto-2, C29H12.6, pitp-1, glr-5,
ckr-2, H10E21.5, nlp-14, irk-1, cmk-1, gar-1, twk-43, nep-21, npr-25, npr-2, slo-1, sol-1, rab-3, F21D12.3, rgs-6, kcnl-2, srsy-2, Y54G2A.26, lev-10, F28E10.1, ubc-17, unc-41, F54C9.7, K05F1.6, egl-47,
lgc-58, pdfr-1, F54G2.1, unc-79, glb-24, tpa-1, amt-3, mpz-1, nlp-18, kcnl-1, dgk-1, exp-2, drn-1, tom-1, egl-21, K02F2.5, nhr-1, DH11.5, snn-1, pde-3, ZK265.7, snt-3, cho-1, seb-3, plc-1,
unc-17, aexr-3, jnk-1, syd-1, rbf-1, rhgf-1, F32B5.7, trk-1, mec-1, clip-1, sul-2, unc-10, rga-6, fmil-1, madd-4, F10E7.9, nlp-8, kcnl-3, unc-13, sad-1, pghm-1, cdka-1, lgc-56, mfsd-6, dop-3,
C03H5.6, unc-80, ilcr-1, twk-2, npr-3, trp-2, gbb-2, qui-1, ckr-1, npr-16, ssr-2, unc-2, aex-3, dop-5, ccb-1, F20D6.8, flp-1, dgk-5, sbt-1, jip-1, lgc-39, acy-2, olrn-1, daf-5, zig-5,
npr-18, lec-3, VM106R.1, unc-18, lgc-57, inx-1, ptl-1, abts-3, pde-4, nep-26, mgl-3, ZC581.9, ncx-4, flp-9, kin-1, nca-2, pll-1, shw-1, tbc-16, rimb-1, egl-2, frm-8, unc-58, tag-180, unc-103,
lgc-41, dop-2, cab-1, nssp-70, clh-2, pde-1, kvs-3, cah-6, lgc-46, arcp-1, glb-25, nlp-13, nep-11, frpr-9, F19C6.3, F25E5.16, npr-7, snt-4, dop-1, gpcp-1, shl-1, T12A7.2, tyra-3, unc-36, sipa-1,
W05H12.1, unc-77, tax-6, unc-43, glc-3, ida-1, H11E01.3, unc-64, nrsn-1, T28D6.5, gar-2, srx-45, glb-23, unc-1, arrd-17, dgk-3, pdf-1, daf-37, bug-1, unc-14, cah-2, sue-1, cha-1, apt-9, H01G02.3
